Organism: Homo sapiens
Source: Enrichr library Rummagene transcription factors
Set type: gene sets mined from supplementary tables of open-access papers
Resource: https://rummagene.com/

Genes (499):
ACOX3 PLCB2 MTCL2 RNF213 PDE4DIP VAV2 DPYSL4 DYNC1H1 PCDHB15 ALPI PIK3C2B TPBG COL22A1 MAP2K3 SLC6A18 PLEKHM1 PACC1 KCNAB2 PRMT7 LYZL2 ALPL AP5Z1 HID1 ABCA8 LILRB1
TMED5 ABCA4 FRG2B AKR1C2 VGLL4 RNF224 OR2T8 YY1AP1 URB1 TTLL6 CSH1 GAA SLC3A2 DNAAF5 ZNF275 PRSS3 KIR2DP1 CTAGE6 PLXNC1 CSHL1 SLC25A10 PPP6R1 PUSL1 FAM184B OSBPL7
PLXNA3 GYPC SLC22A16 TMEM184A PWP2 NKAIN4 AGRN SELENOH GRN LRRC56 UBAP1L TRIP10 EIF4EBP1 CYP2W1 TNXA LRP1 GPSM1 RADIL KIR2DS2 PACSIN3 KIF19 NFASC SOD1 RBFOX1 CGB5
SLC25A39 MTG1 POU4F2 PLA2G4E GON4L FCN2 LILRB5 TMEM259 TM2D3 NANS GH1 ZFPM1 MUC17 PTPRJ CFAP97 FKBP9 MYO1C RPL7A HADH RABGGTB AMER3 DYNLT4 TRIM25 URI1 GPC1
CASKIN2 MYBPC2 KIR2DS1 PAX5 TGFBR3 ALDH3B2 WNK2 MYO15B CDH15 TRIM21 FSCN2 GJB4 KRT23 KIR2DS5 PDE6B SLC38A8 KIR2DL5A LACTBL1 PSME3 LHB GLI2 AKR1C1 GSR CTAGE15 GCM2
ZXDC CSH2 GFOD1 GATA5 AKR1C4 DMXL2 PCNX3 DAGLB GSDMD PIAS3 MMP14 HYDIN MRC2 SLC25A29 UNK SNAI3 FAAP100 VPS26B METTL25B ADCY1 LYRM4 LILRA6 COL5A1 KIR2DL1 CABP4
POLR2B TRIM7 ATAD3C RPL12 CBFA2T3 L1CAM CLEC11A PADI4 KIR2DL2 ARSG CYP11B2 SERINC2 SNRPA CYP11B1 CGB3 ZNF628 PATJ LILRA1 KIR3DL1 KCP ENTPD8 HLA-DRB1 TGM2 WDR90 KIR2DL4
NAV2 SLC10A5 EFCC1 PRSS2 AKR1B15 COL2A1 CTAGE4 ADAM11 MICB ATP1A3 TARBP2 TSEN54 OBSCN LRPAP1 PRB1 CARS1 CASP14 UNKL UNC13D RAB11FIP4 CTAGE9 CYP4F2 ITPR3 NINJ2 EIF2B3
HMCN2 ZG16B WHRN SGSH PRH1 CLCNKA PJA2 HEBP2 PADI2 ROBO2 DNAH17 PCDH15 COL4A2 KIR2DS4 KIR3DL3 NKD2 AGBL4 CCHCR1 ADAR RPF1 NAXE ASTN1 PEDS1-UBE2V1 IDUA SDK2
MUC19 ARHGEF10L MORN1 KIF17 LAMC3 CR1L KIR2DL3 PEDS1 IMP4 KIR3DL2 MIA2 S100A3 MUC6 ANKRD35 FCN1 TCIRG1 FANK1 TMEM220 ATAD3A MMP16 FN1 TMC8 NKIRAS2 TTLL2 MARVELD3
TMPRSS9 LILRB2 DCAF6 SMPD3 LY6D JUP LIG1 TMEM101 NHLH1 FASN LDLRAD2 CGB7 KIR3DP1 ESPN IPO5 SART1 RABAC1 MAP9 RNF126 ARHGAP27 PLCH2 CTAGE1 NCOR2 KRT81 KRT24
SPATA7 PRSS3P2 POM121L12 KIR2DS3 CR1 TH USB1 LAMA4 LRRFIP2 PRB4 IRS2 TNXB DDX51 HOXC9 IGSF3 VWA7 EGR3 FER1L5 RGCC MEGF6 WBP2 DNAI2 NHLRC1 TMED2 KCNJ18
NOTCH4 TMED9 PODN MUC4 SLC8A2 LRP3 HLA-DRB5 MSRA CGB8 PPP1R13B SLC66A1 ABCA7 SOX3 ARAP1 PITPNM2 RASGEF1C WDR86 CCR7 CYP4F12 AP2A2 HLA-DQB1 PPP1R3G SLC22A12 HLA-DQB2 PRB3
HLA-DRB3 OLIG2 EPN3 TACC3 MAP3K5 RNF39 MROH5 KIR2DL5B SDCBP2 EFCAB11 SPAG16 RPS5 LRATD1 LRRC75A TMEM150A PGAP6 ZC3H3 QRICH2 PLXND1 MDGA2 TNRC18 PIM3 PRH2 SATB1 RNF207
PLOD1 MUC16 SPON2 PTGER3 CMA1 CTAGE8 MAB21L4 TRMT44 DCPS ONECUT1 STKLD1 ABCC8 ADAMTSL4 SNX15 DTYMK IGLON5 SFSWAP GH2 DCHS2 ZNF8 PHRF1 METTL24 ARL6IP6 PRODH ALPG
SLC9B1 LILRA2 GPR25 HS3ST4 CCDC88B CAPZB CBX2 OR2T12 MTHFSD PPIA TMEM82 KRABD3 ARHGAP33 SEMA5A HAL SLC22A17 WNT9A PIGG PPT1 SMARCD2 STX6 PTCH2 SH3RF3 ESRRB CSPG4
NOS3 WDR97 TSPAN32 OR52R1 MUC2 PADI1 OR52L2P SOX7 TOB2 COX6A2 TFAM OTUD1 ZDHHC14 ADCY5 CLCNKB CFAP46 ICAM5 COX5B ORM1 HR KIR3DS1 FRG2C SETD1B FN3K HLA-DRB4
GNA11 DISP3 CDHR5 FAT3 ANO1 ORM2 KCNJ12 LILRA3 GRID2IP MICA P4HB ADD2 TOR4A ATAD3B CYP4F11 VSX1 SH3TC1 BATF2 KCTD17 OR2T33 ROBO4 RPS11 SNRNP25 AKR1C3 AKR1B10
PRSS1 PCDHB6 SEMA6C HOOK1 ATG4B NUB1 KLHL38 SDHB PDE9A DNHD1 FRG1 FRG2 SIGIRR PNPLA7 DHCR7 SLC44A3 PGBD5 B3GNT8 OR52L1 ELMOD1 BTBD17 TGFB1 QTGAL SLC12A3 SLC8B1
ZFHX3 LYZL1 MMEL1 RAB17 COL26A1 CGB1 TNNT1 ALPP CUX1 MESP2 LILRA4 LDLRAD1 MOGAT1 AHNAK2 SLC19A1 PRB2 ZSCAN18 TLE3 TRPM5 TEPSIN TEKTIP1 KCND2 KCNH2 CGB2

Gene list: PMC10011543-41419 2023 5707 MOESM4 ESM.xlsx-genes With Unique SNP-F5-Thygro-r CIC-2n H-R CIC
Study: PMC10011543
